shield
Danio rerio, Alliance of Genome Resources curated wild-type expression

Embryonic structure that is a local accumulation of cells along the germ ring.  The shield marks the dorsal side of the embryo.

Identifier: ZFA:0000071
Synonyms: dorsal organizer; organizer; Spemann Mangold organizer; Spemann's organizer
Parent terms: is a anatomical entity; is a embryonic structure; part of germ ring
Aspect: zebrafish anatomy

Genes expressed here (121):
- maptb (microtubule-associated protein tau b): (Gastrula:Shield, RNA in situ) PMID:19584432
- ddx4 (DEAD-box helicase 4): (Gastrula:Shield, immunohistochemistry) PMID:10906476
- epha2b (eph receptor A2 b): (Gastrula:Shield, RNA in situ)
- xbp1 (X-box binding protein 1): (Gastrula:Shield, RNA in situ) PMID:20452340; (Gastrula:Shield, RNA in situ) PMID:11685580; 1 more
- ctnnb1 (catenin beta 1): (Gastrula:Shield, RNA in situ)
- ripply1 (ripply transcriptional repressor 1): (Gastrula:Shield, RNA in situ) PMID:25417113
- foxj1a (forkhead box J1a): (Gastrula:Shield, RNA in situ); (Gastrula:Shield, RNA in situ) PMID:19284996
- cygb2 (cytoglobin 2): (Gastrula:Shield, RNA in situ) PMID:33358912
- foxa3 (forkhead box A3): (Gastrula:Shield, RNA in situ) PMID:16364286; (Gastrula:Shield, RNA in situ) PMID:21172337
- prmt5 (protein arginine methyltransferase 5): (Gastrula:Shield, RNA in situ) PMID:22016767
- tbxta (T-box transcription factor Ta): (Gastrula:Shield, RT-PCR) PMID:9778500; (Gastrula:Shield, RNA in situ) PMID:18398471; 7 more
- serpinh1b (serpin peptidase inhibitor, clade H (heat shock protein 47), member 1b): (Gastrula:Shield, RNA in situ)
- dusp6 (dual specificity phosphatase 6): (Gastrula:Shield, RNA in situ) PMID:17553162
- otx2a (orthodenticle homeobox 2a): (Gastrula:Shield, RNA in situ) PMID:8619954
- dkk1b (dickkopf WNT signaling pathway inhibitor 1b): (Gastrula:Shield, RNA in situ) PMID:32320685; (Gastrula:Shield, RNA in situ) PMID:28259755; 2 more
- foxj1b (forkhead box J1b): (Gastrula:Shield, RNA in situ) PMID:19284996
- gclm (glutamate-cysteine ligase, modifier subunit): (Gastrula:Shield, RNA in situ)
- ptger4b (prostaglandin E receptor 4 (subtype EP4) b): (Gastrula:Shield, RNA in situ) PMID:34549801
- insb (preproinsulin b): (Gastrula:Shield, RNA in situ) PMID:25417113
- hes4 (hes family bHLH transcription factor 4): (Gastrula:Shield, RNA in situ) PMID:15739223
- frzb (frizzled related protein): (Gastrula:Shield, RNA in situ) PMID:16504595; (Gastrula:Shield, RNA in situ)
- mixl1 (Mix paired-like homeobox): (Gastrula:Shield, RNA in situ) PMID:12397099
- nnr (nanor): (Gastrula:Bud, RNA in situ) PMID:15961062; (Gastrula:Shield, RNA in situ) PMID:15961062; 2 more
- bmp2b (bone morphogenetic protein 2b): (Gastrula:Shield, RNA in situ) PMID:15602699; (Gastrula:Shield, RNA in situ) PMID:26893345; 1 more
- id:ibd1172 (id:ibd1172): (Gastrula:Shield, RNA in situ)
- nap1l1 (nucleosome assembly protein 1-like 1): (Gastrula:Shield, RNA in situ) PMID:31669493
- twist1b (twist family bHLH transcription factor 1b): (Gastrula:Shield, RNA in situ) PMID:17685477
- chl1a (cell adhesion molecule L1 like a): (Gastrula:Shield, RNA in situ) PMID:32902807
- creb3l1 (cAMP responsive element binding protein 3 like 1): (Gastrula:Shield, RNA in situ)
- cthrc1a (collagen triple helix repeat containing 1a): (Gastrula:Shield, RNA in situ) PMID:31077712
- carm1 (coactivator associated arginine methyltransferase 1): (Gastrula:Shield, RNA in situ) PMID:22016767
- celsr1a (cadherin EGF LAG seven-pass G-type receptor 1a): (Gastrula:Shield, RNA in situ) PMID:15882862
- capn2b (calpain 2, (m/II) large subunit b): (Gastrula:Shield, RNA in situ) PMID:18265014
- id:ibd5101 (id:ibd5101): (Gastrula:Shield, RNA in situ)
- pitx2 (paired-like homeodomain 2): (Gastrula:Shield, RNA in situ) PMID:29952749
- mycb (MYC proto-oncogene, bHLH transcription factor b): (Gastrula:50%-epiboly, RNA in situ) PMID:24643012; (Gastrula:Germ-ring, RNA in situ) PMID:24643012; 2 more
- mctp1a (multiple C2 domains, transmembrane 1a): (Gastrula:Shield, RNA in situ) PMID:32001375
- cbsb (cystathionine beta-synthase b): (Gastrula:Shield, RNA in situ)
- mycla (MYCL proto-oncogene, bHLH transcription factor a): (Gastrula:75%-epiboly, RNA in situ) PMID:24643012; (Gastrula:Germ-ring, RNA in situ) PMID:24643012; 2 more
- efnb2a (ephrin B2a): (Gastrula:Shield, RNA in situ)
- large2 (LARGE xylosyl- and glucuronyltransferase 2): (Gastrula:Shield, RNA in situ) PMID:18632251
- cxcr4a (C-X-C motif chemokine receptor 4a): (Gastrula:Shield, RNA in situ) PMID:11731248
- arhgef37 (Rho guanine nucleotide exchange factor 37): (Gastrula:Shield, RNA in situ) PMID:25417113; (Gastrula:Shield, expression assay) PMID:25417113
- chrd (chordin): (Gastrula:Shield, RNA in situ) PMID:28259755; (Gastrula:Shield, RNA in situ) PMID:15708563; 34 more
- uncx4.1 (Unc4.1 homeobox (C. elegans)): (Gastrula:Shield, RNA in situ) PMID:25417113
- id:ibd2031 (id:ibd2031): (Gastrula:Shield, RNA in situ)
- bmp4 (bone morphogenetic protein 4): (Gastrula:Shield, RNA in situ) PMID:23992145; (Gastrula:Shield, RNA in situ) PMID:10490647; 2 more
- id1 (inhibitor of DNA binding 1, HLH protein): (Gastrula:Shield, RNA in situ)
- dact2 (dishevelled binding antagonist of beta catenin 2): (Gastrula:Shield, RNA in situ) PMID:15459392; (Gastrula:Shield, RNA in situ) PMID:15539487; 2 more
- lft1 (lefty1): (Gastrula:Shield, RNA in situ) PMID:18652819; (Gastrula:Shield, RNA in situ) PMID:12702646
- foxa2 (forkhead box A2): (Gastrula:Shield, RNA in situ) PMID:10545242; (Gastrula:Shield, RNA in situ) PMID:9683740
- lhx1a (LIM homeobox 1a): (Gastrula:Shield, RNA in situ) PMID:21396359; (Gastrula:Shield, RT-PCR) PMID:9778500
- osr1 (odd-skipped related transcription factor 1): (Gastrula:Shield, RNA in situ) PMID:25233796; (Gastrula:Shield, RNA in situ) PMID:17011543
- cdh1 (cadherin 1, type 1, E-cadherin (epithelial)): (Gastrula:Shield, immunohistochemistry) PMID:18364700
- fgf3 (fibroblast growth factor 3): (Gastrula:Shield, RNA in situ); (Gastrula:Shield, RNA in situ) PMID:23992145
- mctp2a (multiple C2 domains, transmembrane 2a): (Gastrula:Shield, RNA in situ) PMID:32001375
- snai1a (snail family zinc finger 1a): (Gastrula:Shield, RNA in situ) PMID:8306883; (Gastrula:Shield, RNA in situ) PMID:15459392
- mctp1b (multiple C2 domains, transmembrane 1b): (Gastrula:Shield, RNA in situ) PMID:32001375
- peli1b (pellino E3 ubiquitin protein ligase 1b): (Gastrula:Shield, RNA in situ) PMID:30716445
- enpp2 (ectonucleotide pyrophosphatase/phosphodiesterase 2): (Gastrula:Shield, immunohistochemistry) PMID:23095890
- plod2 (procollagen-lysine, 2-oxoglutarate 5-dioxygenase 2): (Gastrula:Shield, RNA in situ) PMID:17056240
- cth1 (cysteine three histidine 1): (Gastrula:Shield, RNA in situ) PMID:10370129
- vasna (vasorin a): (Gastrula:Shield, RNA in situ) PMID:16125671
- arl4ab (ARF like GTPase 4Ab): (Gastrula:Shield, RNA in situ)
- fgf8a (fibroblast growth factor 8a): (Gastrula:Shield, RNA in situ) PMID:23992145; (Gastrula:Shield, RNA in situ) PMID:20133783; 2 more
- plod1a (procollagen-lysine, 2-oxoglutarate 5-dioxygenase 1a): (Gastrula:Shield, RNA in situ) PMID:17056240
- dharma (dharma): (Gastrula:Shield, RNA in situ) PMID:27910850; (Gastrula:Shield, RNA in situ) PMID:25912688; 1 more
- twist2 (twist2): (Gastrula:Shield, RNA in situ) PMID:19565261; (Gastrula:Shield, RNA in situ) PMID:17685477
- foxd5 (forkhead box D5): (Gastrula:Shield, RNA in situ) PMID:19818746
- etv5a (ETS variant transcription factor 5a): (Gastrula:Shield, RNA in situ)
- noto (notochord homeobox): (Gastrula:Germ-ring, RNA in situ) PMID:25478908; (Gastrula:90%-epiboly, RNA in situ) PMID:25478908; 21 more
- sinup (siaz-interacting nuclear protein): (Gastrula:Shield, RNA in situ) PMID:15922293
- epha4a (eph receptor A4a): (Gastrula:Shield, RNA in situ) PMID:8149909
- gsc (goosecoid): (Gastrula:50%-epiboly, RNA in situ) PMID:23389988; (Gastrula:50%-epiboly, RNA in situ) PMID:25478908; 94 more
- tbr1b (T-box brain transcription factor 1b): (Gastrula:Shield, RNA in situ) PMID:25417113
- mych (myelocytomatosis oncogene homolog): (Gastrula:Shield, RNA in situ) PMID:24643012; (Gastrula:75%-epiboly, RNA in situ) PMID:24643012; 2 more
- dmxl2 (Dmx like 2): (Gastrula:Shield, RNA in situ) PMID:24802872
- zic2a (zic family member 2 (odd-paired homolog, Drosophila), a): (Gastrula:Shield, RNA in situ) PMID:18248235
- admp (anti-dorsalizing morphogenic protein): (Gastrula:Shield, RNA in situ) PMID:11748836; (Gastrula:Shield, RNA in situ) PMID:32064309; 2 more
- rhoab (ras homolog gene family, member Ab): (Gastrula:Shield, RNA in situ) PMID:16019189
- tbx1 (T-box transcription factor 1): (Gastrula:Shield, RNA in situ) PMID:23992145
- gmnn (geminin DNA replication inhibitor): (Gastrula:Shield, RNA in situ) PMID:21539812
- sall3b (spalt-like transcription factor 3b): (Gastrula:Shield, expression assay) PMID:25417113; (Gastrula:Shield, RNA in situ) PMID:25417113
- tsku (tsukushi small leucine rich proteoglycan homolog (Xenopus laevis)): (Gastrula:Shield, RNA in situ) PMID:15363410
- gadd45ba (growth arrest and DNA damage inducible beta a): (Gastrula:Shield, RNA in situ) PMID:15623554
- chpfa (chondroitin polymerizing factor a): (Gastrula:Shield, RNA in situ) PMID:25417113
- igf2b (insulin like growth factor 2b): (Gastrula:Shield, RNA in situ) PMID:19757379
- net1 (neuroepithelial cell transforming 1): (Gastrula:Shield, RNA in situ) PMID:25417113; (Gastrula:Shield, RNA in situ) PMID:28778986
- fstl1b (follistatin like 1b): (Gastrula:Shield, RNA in situ) PMID:16890217
- fktn (fukutin): (Gastrula:Shield, RNA in situ) PMID:18632251
- zic3 (zic family member 3 heterotaxy 1 (odd-paired homolog, Drosophila)): (Gastrula:Shield, RNA in situ) PMID:30716445
- ets1 (ETS proto-oncogene 1, transcription factor): (Gastrula:Shield, RNA in situ)
- pomgnt1 (protein O-linked mannose N-acetylglucosaminyltransferase 1 (beta 1,2-)): (Gastrula:Shield, RNA in situ) PMID:18632251
- prdm1a (PR domain containing 1a, with ZNF domain): (Gastrula:Shield, RNA in situ) PMID:15623803
- shha (sonic hedgehog signaling molecule a): (Gastrula:Shield, RNA in situ) PMID:8269519
- ippk (inositol-pentakisphosphate 2-kinase): (Gastrula:Shield, RNA in situ) PMID:15992547
- ism1 (isthmin 1): (Gastrula:Shield, expression assay) PMID:25417113; (Gastrula:Shield, RNA in situ) PMID:25417113
- mctp2b (multiple C2 domains, transmembrane 2b): (Gastrula:Shield, RNA in situ) PMID:32001375
- sebox (SEBOX homeobox): (Gastrula:Shield, RNA in situ) PMID:12397099
- dact1 (dishevelled binding antagonist of beta catenin 1): (Gastrula:Shield, RNA in situ) PMID:15765513; (Gastrula:Shield, RNA in situ) PMID:15539487
- wwp2 (WW domain containing E3 ubiquitin protein ligase 2): (Gastrula:Shield, RNA in situ)
- pkd2 (polycystic kidney disease 2): (Gastrula:Shield, RNA in situ) PMID:17360770
- lhx1b (LIM homeobox 1b): (Gastrula:Shield, RNA in situ) PMID:9264264
- smad7 (SMAD family member 7): (Gastrula:Shield, RNA in situ) PMID:12112463
- bhlhe41 (basic helix-loop-helix family, member e41): (Gastrula:Shield, RNA in situ) PMID:19578937
- etv4 (ETS variant transcription factor 4): (Gastrula:Shield, RNA in situ) PMID:9671318
- cdx1b (caudal type homeobox 1 b): (Gastrula:Shield, RNA in situ) PMID:33197427
- cdh2 (cadherin 2, type 1, N-cadherin (neuronal)): (Gastrula:Shield, RNA in situ) PMID:17826762
- bambia (BMP and activin membrane bound inhibitor a): (Gastrula:Shield, RNA in situ)
- id3 (inhibitor of DNA binding 3): (Gastrula:Shield, RNA in situ) PMID:21061380
- nog1 (noggin 1): (Gastrula:Shield, RNA in situ) PMID:18246063; (Gastrula:Shield, RNA in situ) PMID:10491267; 1 more
- arcn1a (archain 1a): (Gastrula:Shield, RNA in situ)
- klf17 (KLF transcription factor 17): (Gastrula:Shield, RNA in situ) PMID:24211655
- rerea (arginine-glutamic acid dipeptide (RE) repeats a): (Gastrula:Shield, RNA in situ) PMID:17576618
- lrig3 (leucine-rich repeats and immunoglobulin-like domains 3): (Gastrula:Shield, RNA in situ) PMID:18287203
- syne2b (spectrin repeat containing, nuclear envelope 2b): (Gastrula:Shield, RNA in situ)
- otx1 (orthodenticle homeobox 1): (Gastrula:Shield, RNA in situ) PMID:8619954
- ptp4a3a (protein tyrosine phosphatase 4A3a): (Gastrula:Shield, RNA in situ) PMID:23641863
- rasl11b (RAS-like, family 11, member B): (Gastrula:Shield, RNA in situ); (Gastrula:Shield, RNA in situ) PMID:18197245
- foxd3 (forkhead box D3): (Gastrula:Shield, RNA in situ) PMID:21963426
- rab32a (RAB32a, member RAS oncogene family): (Gastrula:Shield, RNA in situ) PMID:26818140
